JNK3/Mapk10
Mus musculus, PTMsigDB

Category: kinase substrate sites curated by PhosphoSitePlus

Substrates and sites (6):
- Bcl2l11 (BCL2 like 11): S65
- Jun (Jun proto-oncogene, AP-1 transcription factor subunit): S63
- Kif5c (kinesin family member 5C): S176
- Map3k12 (mitogen-activated protein kinase kinase kinase 12): S533; T43
- Mapk8ip3 (mitogen-activated protein kinase 8 interacting protein 3): T255; T244; T234
- Mcl1 (myeloid cell leukemia sequence 1): S102; T144
